Organism: Xenopus laevis
Source: Alliance of Genome Resources disease annotations
Evidence codes: IEA electronic annotation

Associated genes (37):
- tcf4.L (transcription factor 4 L homeolog): implicated via orthology, IEA based on TCF4 (Hsa)
- acvr2a.L (activin A receptor type 2A L homeolog): implicated via orthology, IEA based on ACVR2A (Hsa)
- ca2.L (carbonic anhydrase 2 L homeolog): marker via orthology, IEA based on CA2 (Hsa)
- smad4.L (SMAD family member 4 L homeolog): implicated via orthology, IEA based on SMAD4 (Hsa)
- mlh1.S (mutL homolog 1 S homeolog): implicated via orthology, IEA based on MLH1 (Hsa)
- marcks.L (myristoylated alanine-rich protein kinase C substrate L homeolog): implicated via orthology, IEA based on MARCKS (Hsa)
- pms2.L (PMS1 homolog 2, mismatch repair system component L homeolog): implicated via orthology, IEA based on PMS2 (Hsa)
- mlh3.L (mutL homolog 3 L homeolog): implicated via orthology, IEA based on MLH3 (Hsa)
- rnaset2.L (ribonuclease T2 L homeolog): implicated via orthology, IEA based on RNASET2 (Hsa)
- smad3.S (SMAD family member 3 S homeolog): implicated via orthology, IEA based on SMAD3 (Hsa)
- smad10.L (SMAD family member 10 L homeolog): implicated via orthology, IEA based on SMAD4 (Hsa)
- smad10.S (SMAD family member 10 S homeolog): implicated via orthology, IEA based on SMAD4 (Hsa)
- msh2.L (mutS homolog 2 L homeolog): implicated via orthology, IEA based on MSH2 (Hsa)
- ca2.S (carbonic anhydrase 2 S homeolog): marker via orthology, IEA based on CA2 (Hsa)
- gstt1.L (glutathione S-transferase theta 1 L homeolog): implicated via orthology, IEA based on GSTT1 (Hsa)
- smad2.L (SMAD family member 2 L homeolog): implicated via orthology, IEA based on SMAD2 (Hsa)
- smad3.L (SMAD family member 3 L homeolog): implicated via orthology, IEA based on SMAD3 (Hsa)
- mre11.L (MRE11 homolog, double strand break repair nuclease L homeolog): implicated via orthology, IEA based on MRE11 (Hsa)
- taf1b.L (TATA-box binding protein associated factor, RNA polymerase I, B L homeolog): implicated via orthology, IEA based on TAF1B (Hsa)
- smad2.S (SMAD family member 2 S homeolog): implicated via orthology, IEA based on SMAD2 (Hsa)
- tcf4.S (transcription factor 4 S homeolog): implicated via orthology, IEA based on TCF4 (Hsa)
- tgfbr2.L (transforming growth factor beta receptor 2 L homeolog): implicated via orthology, IEA based on TGFBR2 (Hsa)
- e2f4.S (E2F transcription factor 4 S homeolog): implicated via orthology, IEA based on E2F4 (Hsa)
- ca12.L (carbonic anhydrase XII L homeolog): marker via orthology, IEA based on CA12 (Hsa)
- acvr2a.S (activin A receptor type 2A S homeolog): implicated via orthology, IEA based on ACVR2A (Hsa)
- msh6.L (mutS homolog 6 L homeolog): implicated via orthology, IEA based on MSH6 (Hsa)
- krasl.L (KRAS proto-oncogene, GTPase like L homeolog): implicated via orthology, IEA based on KRAS (Hsa)
- gstm1.S (glutathione S-transferase mu 1 S homeolog): implicated via orthology, IEA based on GSTM1 (Hsa)
- tgfbr2.S (transforming growth factor beta receptor 2 S homeolog): implicated via orthology, IEA based on TGFBR2 (Hsa)
- marcks.S (myristoylated alanine-rich protein kinase C substrate S homeolog): implicated via orthology, IEA based on MARCKS (Hsa)
- pms1.S (PMS1 homolog 1, mismatch repair system component S homeolog): implicated via orthology, IEA based on PMS1 (Hsa)
- tgfbr1.S (transforming growth factor beta receptor I S homeolog): implicated via orthology, IEA based on TGFBR1 (Hsa)
- tgfbr1.L (transforming growth factor beta receptor I L homeolog): implicated via orthology, IEA based on TGFBR1 (Hsa)
- aste1.L (asteroid homolog 1 L homeolog): implicated via orthology, IEA based on ASTE1 (Hsa)
- krasl.S (KRAS proto-oncogene, GTPase like S homeolog): implicated via orthology, IEA based on KRAS (Hsa)
- e2f4.L (E2F transcription factor 4 L homeolog): implicated via orthology, IEA based on E2F4 (Hsa)
- smad4.S (SMAD family member 4 S homeolog): implicated via orthology, IEA based on SMAD4 (Hsa)

Further genes annotated to more specific terms (2):
epcam.L epcam.S

Disease: Lynch syndrome
A syndrome that is characterized by an increased risk for colon cancer and cancers of the endometrium, ovary, stomach, small intestine, hepatobiliary tract, urinary tract, brain, and skin and has material basis in mutation of mismatch repair genes that increases the risk of many types of cancers.
Identifier: DOID:3883
Synonyms: APC-mutation negative familial colorectal cancer; familial nonpolyposis colon cancer; hereditary defective mismatch repair syndrome; hereditary non-polyposis colon cancer; hereditary nonpolyposis colon cancer; Hereditary non-polyposis colon cancer syndrome
Parent terms: is a autosomal dominant disease; is a Hereditary Neoplastic Syndromes; is a Colorectal Neoplasms; is a DNA Repair-Deficiency Disorders
Child terms with annotated genes: hereditary nonpolyposis colorectal cancer type 8 (2); Lynch syndrome 1 (1); hereditary nonpolyposis colorectal cancer type 5 (1); hereditary nonpolyposis colorectal cancer type 6 (2); hereditary nonpolyposis colorectal cancer type 2 (2); hereditary nonpolyposis colorectal cancer type 4 (1); hereditary nonpolyposis colorectal cancer type 7 (1)
